Organism: Gallus gallus
Source: miEAA, miRBase Seed family mature

microRNAs (1):
gga-miR-6710-3p

microRNA set: AACUGUU
